inner mitochondrial membrane protein complex
Sus scrofa, Gene Ontology annotations

Any protein complex that is part of the inner mitochondrial membrane.

Identifier: GO:0098800
Parent terms: is a membrane protein complex; is a mitochondrial protein-containing complex; part of mitochondrial inner membrane
Child terms with annotated genes: PAM complex, Tim23 associated import motor (8); TIM23 mitochondrial import inner membrane translocase complex (14); m-AAA complex (2); heterotetrameric polyprenyl diphosphate synthase complex (1); mitochondrial prohibitin complex (1); mitochondrial inner membrane peptidase complex (2); TIM22 mitochondrial import inner membrane insertion complex (4); MICOS complex (9); MIB complex (1); mitochondrial complex I intermediate assembly complex (4); uniplex complex (5); mitochondrial pyruvate carrier complex (1)
Aspect: cellular component
Evidence codes: IBA biological aspect of ancestor; IEA electronic annotation

Genes annotated directly (3):
- DNAJC19 (DnaJ heat shock protein family (Hsp40) member C19): part of, IEA
- MPC1L (mitochondrial pyruvate carrier 1 like): part of, IEA
- MPC2 (mitochondrial pyruvate carrier 2): part of, IBA; IEA

Further genes annotated to more specific terms (42):
- A0A287AD92
- A0A287AK69
- A0A8W4F8N9
- ACAD9 (acyl-CoA dehydrogenase family member 9)
- AFG3L2 (AFG3 like matrix AAA peptidase subunit 2)
- APOO (apolipoprotein O)
- APOOL (apolipoprotein O like)
- CHCHD10 (coiled-coil-helix-coiled-coil-helix domain containing 10)
- CHCHD3 (coiled-coil-helix-coiled-coil-helix domain containing 3)
- CHCHD6 (coiled-coil-helix-coiled-coil-helix domain containing 6)
- DNAJC11 (DnaJ heat shock protein family (Hsp40) member C11)
- DNAJC15 (DnaJ heat shock protein family (Hsp40) member C15)
- GRPEL2 (GrpE like 2, mitochondrial)
- I3LDV8
- IMMP1L (inner mitochondrial membrane peptidase subunit 1)
- IMMP2L (inner mitochondrial membrane peptidase subunit 2)
- IMMT (inner membrane mitochondrial protein)
- LOC100513346
- LOC102159422 (mitochondrial import inner membrane translocase subunit Tim10)
- MCU (mitochondrial calcium uniporter)
- MCUB (mitochondrial calcium uniporter dominant negative subunit beta)
- MICOS10 (mitochondrial contact site and cristae organizing system subunit 10)
- MICOS13 (mitochondrial contact site and cristae organizing system subunit 13)
- MICU2 (mitochondrial calcium uptake 2)
- MICU3 (mitochondrial calcium uptake family member 3)
- NDUFAF1 (NADH:ubiquinone oxidoreductase complex assembly factor 1)
- PDSS1 (decaprenyl diphosphate synthase subunit 1)
- PHB1 (prohibitin 1)
- ROMO1 (reactive oxygen species modulator 1)
- SMDT1 (single-pass membrane protein with aspartate rich tail 1)
- SPG7 (SPG7 matrix AAA peptidase subunit, paraplegin)
- TIMM10B (translocase of inner mitochondrial membrane 10B)
- TIMM17A (translocase of inner mitochondrial membrane 17A)
- TIMM17B (translocase of inner mitochondrial membrane 17B)
- TIMM21 (translocase of inner mitochondrial membrane 21)
- TIMM22 (translocase of inner mitochondrial membrane 22)
- TIMM23 (translocase of inner mitochondrial membrane 23)
- TIMM29 (translocase of inner mitochondrial membrane 29)
- TIMM44 (translocase of inner mitochondrial membrane 44)
- TIMM50 (translocase of inner mitochondrial membrane 50)
- TMEM126B (transmembrane protein 126B)
- TMEM186 (transmembrane protein 186)
